Organism: Homo sapiens
Source: miEAA, miRPathDB Reactome mature

microRNAs (6):
- hsa-miR-140-5p
- hsa-miR-302b-5p
- hsa-miR-302d-5p
- hsa-miR-433-3p
- hsa-miR-483-3p
- hsa-miR-7109-3p

microRNA set: Phospholipase C-mediated cascade; FGFR4
